Organism: Homo sapiens
Source: Enrichr library CellMarker 2024
Set type: marker genes of a cell type
Resource: http://bio-bigdata.hrbmu.edu.cn/CellMarker/

Genes (12):
KLF17, IL6R, FOLR1, TFCP2L1, SUSD2, IL6ST, CNTN1, CD53, F11R, KLF4, PVR, CD7

Gene set: Naive Human Pluripotent Stem Cell Undefined Human
